Organism: Drosophila melanogaster
Source: FlyEnrichr library GO Biological Process GeneRIF Predicted zscore
Set type: genes predicted for the term from their co-expression with genes already linked to it

Genes (76):
skd, Slik, Dro, Dcr-1, E(bx), rhea, cnc, Itpr, raptor, Rel, Ask1, CecA1, Polr2A, CG3632, rno, kis, for, par-1, Rme-8, Nup153, stx, fwd, Ubr3, Wnk, Hnf4,
Atg2, eIF4G1, AttA, Als2, osa, Gyc76C, Tango1, Pld, tud, poe, Rbcn-3A, chif, mask, scrib, Dhc64C, dl, RhoGEF2, Gug, klar, hop, Nup358, Crag, Tnks, Sec16, nej,
Su(dx), Bruce, Hr96, gig, mbc, Rok, Mi-2, ck, Ptp4E, Jarid2, wts, Sik3, dia, rictor, Ire1, shn, kug, CG42637, Chd1, Spn42Da, Khc, enok, PGRP-LB, east, Dys,
egl

Gene set: positive regulation of phagocytosis (GO:0050766)
